STAT6 (signal transducer and activator of transcription 6) (part 1 of 2)
Homo sapiens, GTRD 20.06

Method: at least one ChIP-seq meta-cluster of the factor in the promoter, -1000 to +100 bp from the transcription start site

Bound genes (5486):
AAAS, AAGAB, AAK1, AAMDC, AAR2, AARS1, AATF, ABCA6, ABCB6, ABCB9, ABCC10, ABCC5-AS1, ABCE1, ABCG1, ABHD11, ABHD16A, ABHD5, ABI1, ABRACL, ABRAXAS1, ABRAXAS2, ABT1, ABTB2, AC002091.1, AC003991.1,
AC004771.4, AC005520.3, AC005523.1, AC005540.1, AC006299.1, AC006449.6, AC006483.2, AC006581.2, AC007029.1, AC007036.3, AC007250.1, AC007513.1, AC007610.2, AC007731.3, AC007881.3, AC008063.2, AC008494.3, AC008572.1, AC008735.1, AC008738.1, AC008764.6, AC008875.1, AC008897.2, AC008937.1, AC009097.4,
AC009133.2, AC009283.1, AC009570.1, AC009630.2, AC010271.2, AC011468.5, AC011481.1, AC011611.2, AC011726.3, AC012368.1, AC012506.3, AC012615.1, AC015802.4, AC015819.2, AC015849.2, AC016257.1, AC016405.2, AC016738.1, AC016831.1, AC016876.3, AC017104.3, AC020743.2, AC020910.5, AC021146.12, AC021188.1,
AC022098.2, AC022182.1, AC022364.1, AC022509.3, AC022509.4, AC022706.1, AC022726.1, AC022778.1, AC023310.4, AC023389.1, AC023509.3, AC023813.1, AC025262.1, AC026191.1, AC027097.2, AC027307.1, AC034102.3, AC048344.4, AC053503.5, AC063947.1, AC064836.3, AC068189.1, AC068418.1, AC068724.1, AC069185.1,
AC069213.1, AC073342.2, AC074032.1, AC074050.2, AC078909.1, AC079336.1, AC080013.5, AC080078.1, AC083880.1, AC084018.2, AC084125.1, AC084809.1, AC087239.1, AC087280.2, AC087388.1, AC087439.2, AC090360.1, AC090826.2, AC090844.2, AC090970.2, AC091271.1, AC091564.6, AC092140.1, AC092944.1, AC093249.2,
AC096745.2, AC096920.1, AC097641.2, AC099314.1, AC099524.1, AC099541.1, AC100778.2, AC100778.3, AC103702.1, AC104187.1, AC104695.3, AC104825.1, AC106028.2, AC106870.1, AC110769.2, AC111194.1, AC112198.3, AC112220.2, AC112721.2, AC114956.1, AC114956.3, AC119396.1, AC121338.1, AC125494.1, AC125613.1,
AC127002.2, AC127024.2, AC130371.1, AC132872.1, AC133552.5, AC134349.1, AC134508.1, AC135048.3, AC135782.3, AC142472.1, AC145423.2, AC231533.1, AC242426.2, AC242426.3, AC243585.2, AC243960.3, AC243967.3, AC245014.3, AC245052.1, AC254633.1, ACADSB, ACADVL, ACAT2, ACER3, ACIN1,
ACKR3, ACO2, ACOT8, ACOX1, ACSL3, ACSS3, ACTA2, ACTMAP, ACTR1A, ACTR1B, ACTR3, ACTR3C, ACTR8, ACYP1, AD000671.3, ADAMTS10, ADAMTS17, ADAMTSL5, ADAP1, ADAR, ADCK1, ADCY7, ADD3, ADGRE2, ADGRE3,
ADGRF3, ADGRG2, ADGRL1-AS1, ADISSP, ADK, ADORA2A, ADORA3, ADPGK, ADPRS, ADSL, ADTRP, AEN, AFF1, AFF4, AFF4-DT, AGAP2-AS1, AGFG1, AGGF1, AGL, AGPAT3, AGPAT4, AGPAT5, AGTPBP1, AHCTF1, AHCYL2,
AHI1, AHNAK, AIDA, AIM2, AIMP1, AIRIM, AK4, AK9, AKAP1, AKAP1-DT, AKAP11, AKAP13, AKAP3, AKAP7, AKAP8, AKR1D1, AKT1S1, AKTIP, AL008723.1, AL031432.3, AL033528.2, AL035427.1, AL035701.1, AL049780.2, AL050338.1,
AL050403.2, AL080276.2, AL109811.4, AL109976.1, AL117332.1, AL118522.1, AL118558.3, AL121944.1, AL121985.1, AL132801.1, AL133551.1, AL138762.1, AL138831.2, AL138966.2, AL139035.1, AL157392.3, AL157904.1, AL158166.1, AL158832.1, AL158835.2, AL160313.1, AL353708.1, AL353771.1, AL354707.1, AL356019.1,
AL356488.2, AL357033.3, AL358072.1, AL359711.2, AL359878.1, AL359979.1, AL360012.1, AL360268.1, AL365356.1, AL391095.3, AL392046.1, AL451042.1, AL451085.1, AL583810.1, AL590644.1, AL592166.1, AL592494.2, AL596094.1, AL606760.2, AL645941.1, AL683887.1, AL691403.2, AL731566.2, ALAD, ALDH1A2,
ALDH2, ALDH3A2, ALDH4A1, ALDH6A1, ALG1, ALG10, ALG10B, ALG12, ALG13, ALG14, ALG2, ALG5, ALKBH3, ALKBH8, ALOX12B, ALOX5, ALOX5AP, ALPK2, ALS2, ALS2CL, AMANZI, AMBRA1, AMD1, AMDHD1, AMOTL2,
ANAPC10, ANAPC13, ANAPC15, ANAPC16, ANAPC2, ANAPC4, ANAPC5, ANAPC7, ANGEL1, ANGPT2, ANKFY1, ANKHD1, ANKHD1-DT, ANKHD1-EIF4EBP3, ANKIB1, ANKMY2, ANKRD11, ANKRD12, ANKRD13A, ANKRD13C, ANKRD13C-DT, ANKRD13D, ANKRD17, ANKRD17-DT, ANKRD24,
ANKRD28, ANKRD34A, ANKRD37, ANKRD44, ANKRD46, ANKRD49P2, ANKRD55, ANKUB1, ANO10, ANO6, ANP32E, ANTXR2, ANXA11, ANXA2, ANXA4, ANXA6, AOAH, AP000350.5, AP000355.1, AP000769.2, AP001046.1, AP001107.3, AP001267.2, AP001372.1, AP001432.1,
AP001437.1, AP002856.2, AP003068.1, AP003354.2, AP003472.2, AP005432.2, AP006621.1, AP1G1, AP1G2, AP1M1, AP2A1, AP2B1, AP2M1, AP2S1, AP3B1, AP3M1, AP3M2, AP3S1, AP3S2, AP4B1, AP4E1, AP4M1, AP5M1, AP5Z1, APBA3,
APBB1, APBB3, APEX1, APH1B, APLF, APMAP, APOBR, APOL6, APOLD1, APOM, APPL2, APTR, APTX, AQP6, AQR, ARAP1, ARAP2-AS1, ARB2A, AREL1, ARF3, ARF6, ARFGEF2, ARFIP1, ARHGAP1, ARHGAP18,
ARHGAP25, ARHGAP26, ARHGAP30, ARHGAP31, ARHGAP31-AS1, ARHGAP4, ARHGAP45, ARHGAP9, ARHGDIB, ARHGEF2, ARHGEF37, ARHGEF40, ARHGEF7, ARHGEF9, ARID1A, ARID2, ARID3B, ARID4A, ARID4B, ARID5A, ARIH1, ARL14EP, ARL2, ARL2-SNX15, ARL2BP,
ARL4A, ARL6IP1, ARL6IP5, ARL6IP6, ARL8B, ARMC10, ARMC8, ARMC9, ARMCX5, ARMCX5-GPRASP2, ARMH4, ARPC3, ARPC4, ARPC4-TTLL3, ARRB1, ARRB2, ARRDC1-AS1, ARRDC3, ARRDC3-AS1, ARRDC4, ARSA, ARSG, ARSK, ASAH1, ASB16-AS1,
ASCC1, ASCC2, ASF1B, ASH1L, ASH2L, ASIC1, ASNSD1, ASPH, ASTE1, ASXL1, ATAD1, ATAD2, ATAD2B, ATAT1, ATE1, ATF1, ATF2, ATF4, ATF5, ATF6B, ATF7, ATF7-NPFF, ATF7IP, ATF7IP2, ATG101,
ATG12, ATG16L2, ATG3, ATM, ATOSA, ATP2B1, ATP2B4, ATP5F1B, ATP5F1C, ATP5F1D, ATP5MC1, ATP5ME, ATP5PB, ATP6V0B, ATP6V0D1, ATP6V0D1-DT, ATP6V1D, ATP6V1E1, ATP6V1G1, ATP6V1G2, ATP6V1G2-DDX39B, ATP6V1H, ATP8A1, ATP8B4-AS1, ATR,
ATRAID, ATXN1, ATXN3, ATXN7, AUTS2, AZIN1, B2M, B3GAT3, B9D2, BABAM1, BACC1, BAD, BAG1, BAG6, BAHCC1, BATF2, BAX, BAZ1B, BBIP1, BBS1, BBS12, BBS2, BBX, BCAS2, BCAS3,
BCCIP, BCKDHB, BCL2, BCL2L11, BCL2L12, BCL2L13, BCL6, BCLAF1, BCR, BDH2, BDNF-AS, BET1, BICD1-AS1, BICDL1, BIRC2, BIRC3, BIRC6, BLM, BLOC1S1, BLOC1S2, BLOC1S3, BLOC1S6, BMAL1, BMP2K-DT, BMP4,
BMPR1B, BMS1P4, BMS1P4-AGAP5, BNIP1, BNIP2, BOLA1, BORCS5, BORCS7, BPGM, BPTF, BRCA1, BRCA2, BRD2, BRD8, BRF1, BRIP1, BRIX1, BRMS1, BRMS1L, BROX, BRPF3, BTBD1, BTBD10, BTBD19, BTBD3,
BTBD6, BTBD7, BTD, BTG1, BTG3-AS1, BTN2A3P, BTN3A2, BTNL12P, BUB1B, BUB3, BX323046.1, BYSL, BZW1, BZW2, C10orf88, C10orf88B, C11orf42, C11orf71, C11orf98, C12orf42, C12orf57, C12orf60, C12orf75, C14orf119, C14orf93,
C16orf54, C17orf100, C17orf75, C18orf32, C19orf33, C19orf38, C19orf47, C19orf48P, C1D, C1GALT1, C1GALT1C1, C1orf105, C1orf21, C1orf21-DT, C1orf74, C1QTNF6, C1RL, C20orf144, C22orf46P, C2CD2L, C2CD3, C2CD5, C2orf68, C2orf76, C2orf92,
C3AR1, C3orf38, C3orf86P, C4orf33, C4orf36, C4orf46, C5orf24, C5orf34, C6orf120, C6orf89, C7orf25, C8orf44, C9orf72, CA13, CA5BP1, CAAP1, CAB39, CAB39L, CABIN1, CACNA1D, CACNA2D4, CACNB3, CACUL1, CACYBP, CALCOCO1,
CALM2, CALML4, CAMK1, CAMK2D, CAND1, CANT1, CAPN15, CAPRIN1, CAPS2, CAPZA2, CARD8, CARF, CARMIL1, CARS2, CASC3, CASK, CASP1, CASP10, CASP2, CASP8, CASP9, CAST, CASTOR3P, CAT, CATSPERG,
CBFA2T3, CBLL1, CBLN3, CBR4, CBX3, CBX5, CBY1, CCAR1, CCAR2, CCDC124, CCDC126, CCDC134, CCDC142, CCDC15, CCDC159, CCDC162P, CCDC163, CCDC170, CCDC171, CCDC174, CCDC177, CCDC18, CCDC186, CCDC28A, CCDC28A-AS1,
CCDC32, CCDC38, CCDC47, CCDC59, CCDC6, CCDC66, CCDC69, CCDC7, CCDC71L, CCDC77, CCDC83, CCDC85C, CCDC91, CCDC9B, CCHCR1, CCL20, CCL3, CCL5, CCNC, CCNDBP1, CCNG1, CCNH, CCNI, CCNK, CCNL1,
CCNT1, CCNY, CCNYL1, CCPG1, CCR1, CCR4, CCR7, CCT5, CCT8, CCZ1P1, CD109, CD164, CD200R1, CD209, CD226, CD247, CD27-AS1, CD2AP, CD300E, CD300LD-AS1, CD34, CD37, CD3D, CD4, CD40,
CD44, CD44-DT, CD53, CD55, CD69, CD70, CD72, CD82, CD96, CDC123, CDC16, CDC20, CDC20-DT, CDC23, CDC25B, CDC26, CDC27, CDC37, CDC40, CDC42EP4, CDC42SE1, CDC42SE2, CDC50A, CDC5L, CDC6,
CDCA3, CDCA7, CDCA7L, CDCP1, CDH13-AS2, CDH24, CDH7, CDK11A, CDK12, CDK13, CDK19, CDK20, CDK4, CDKL2, CDKL3, CDKL5, CDKN1A, CDKN1B, CDKN2C, CDON, CEBPZOS, CELF1, CENPE, CENPH, CENPK,
CENPL, CENPM, CENPN, CENPO, CENPP, CENPT, CENPU, CEP162, CEP170, CEP290, CEP350, CEP41, CEP44, CEP57, CEP57L1, CEP70, CEP76, CEP83, CEP83-DT, CEP85, CEP85L, CEP97, CEPT1, CERS5, CES2,
CETN3, CETN3-AS1, CFAP206, CFAP210, CFAP69P1, CFAP70, CFAP96, CFDP1, CFL1, CFL1P1, CFLAR, CFP, CGGBP1, CGREF1, CHAF1A, CHCHD2, CHCHD6, CHCHD7, CHCT1, CHD2, CHD4, CHD6, CHD8, CHD9, CHEK1,
CHEK2, CHEK2P2, CHERP, CHFR, CHI3L1, CHI3L2, CHIT1, CHM, CHMP2A, CHMP4A, CHMP7, CHP1, CHPF2, CHRAC1, CHRNA7, CHRNB1, CHSY3, CIAO1, CIAO2A, CIAO2B, CIAPIN1, CIC, CIDEC, CIP2A, CIPC,
CISD3, CISH, CITED2, CKAP2, CKAP2-DT, CLASP1, CLCN3, CLCN6, CLCN7, CLDN4, CLDN6, CLDN7, CLEC4A, CLEC4G, CLIC1, CLIC4, CLIC5, CLINT1, CLIP1, CLK1, CLK3, CLK4, CLN3, CLN6, CLN8,
CLP1, CLPB, CLPTM1, CLPTM1L, CLPX, CLTA, CLTC, CLU, CLUHP3, CMAHP, CMC2, CMPK2, CNBD2, CNGA4, CNIH3, CNN2, CNNM2, CNOT1, CNOT11, CNOT3, CNOT6, CNOT6L, CNOT8, CNPY2, CNTFR-AS1,
CNTRL, CNTROB, COA1, COA4, COA6, COA6-AS1, COASY, COG8, COL20A1, COMMD1, COMMD10, COMMD6, COMMD9, COMT, COP1, COPA, COPB2, COPB2-DT, COPS2, COPS3, COPS4, COPS5, COPZ1, COQ10B, COQ9,
CORO1C, CORO7, COX10-DT, COX11, COX14, COX17, COX18, COX4I1, COX7A2L, COX7B, COX7C, COXFA4, COXFA4L3, CPEB4, CPQ, CPSF3, CPSF4, CRADD, CRBN, CREB3L2, CREBL2, CREBRF, CRELD2, CREM, CRIP3,
CRK, CROCCP2, CRTC3-AS1, CRY1, CRY2, CRYBA2, CRYBB2P1, CRYBG1, CRYGN, CRYZL1, CS, CSDE1, CSE1L, CSE1L-DT, CSK, CSNK1A1, CSNK1G1, CSNK2B, CSPP1, CST7, CTBS, CTDSPL2, CTH, CTNNB1, CTNND1,
CTNS, CTSA, CTSB, CTSC, CTSK, CTSZ, CTTNBP2, CTTNBP2NL, CU104787.1, CUBNP2, CUEDC2, CUL2, CUL3, CUL4A, CUL5, CUL7, CUTA, CUTALP, CWC15, CWC27, CWF19L1, CWF19L2, CXCR3, CYB561D1, CYB561D2,
CYB5B, CYB5D1, CYBC1, CYCS, CYFIP1, CYFIP2, CYP1B1, CYP1B1-AS1, CYP2B7P, CYP2R1, CYP51A1, CYREN, CYRIB, CYSLTR2, CYTH3, CYTIP, DAAM1, DACT3, DACT3-AS1, DAGLA, DALRD3, DANCR, DARS1, DARS1-AS1, DAW1,
DBI, DBNDD2, DBR1, DBT, DCAF10, DCAF11, DCAF12, DCAF13, DCAF16, DCAF5, DCAF7, DCAKD, DCLRE1B, DCP1A, DCPH1, DCTN2, DCTN3, DCTN4, DCTN6, DCTPP1, DCXR, DCXR-DT, DDAH2, DDB1, DDB2,
DDIAS, DDIT3, DDR1, DDRGK1, DDX17, DDX18, DDX21, DDX23, DDX25, DDX27, DDX39B, DDX39B-AS1, DDX3P2, DDX3X, DDX41, DDX42, DDX5, DDX50, DDX54, DDX59, DDX6, DEDD2, DENND4A, DENR, DEPDC1,
DEPDC7, DERL1, DERL2, DESI1, DESI2, DET1, DFFA, DGCR8, DGKA, DGKD, DGKH, DGUOK, DHDDS, DHFR2, DHODH, DHRS3, DHRS4-AS1, DHRS7B, DHRS9, DHTKD1, DHX15, DHX35, DHX36, DHX37, DHX8,
DHX9, DIAPH1, DICER1, DIMT1, DIRC3, DIS3, DLD, DLEC1, DLEU2, DLG1, DLG1-AS1, DLG2, DLG4, DLGAP4-AS1, DLGAP5, DLX2, DMAC2L, DMAP1, DMC1, DMGDH, DMWD, DMXL1, DNA2, DNAAF19, DNAH2,
DNAH6, DNAI4, DNAJA3, DNAJB1, DNAJB11, DNAJB12, DNAJB4, DNAJB9, DNAJC10, DNAJC16, DNAJC17, DNAJC19, DNAJC2, DNAJC25, DNAJC25-GNG10, DNAJC27, DNAJC27-AS1, DNAJC3, DNAJC3-DT, DNAJC8, DNAJC9-AS1, DNM1, DNM2, DNMT3A, DNPH1,
DOCK10, DOCK4, DOCK8, DOCK9, DOHH, DOK2, DOLPP1, DOT1L, DPAGT1, DPH1, DPH5, DPH5-DT, DPH6, DPH6-DT, DPM1, DPP3, DPYSL2, DRAM2, DRC3, DRC4, DRC8, DRG1, DRG2, DROSHA, DSE,
DSTYK, DTNB, DTWD1, DTX3L, DUS2, DUSP10, DUSP14, DUSP16, DUSP18, DUSP2, DUSP22, DUSP23, DUSP6, DUSP7, DUX4L18, DVL2, DXO, DYNC2I2, DYRK1A, DYRK1B, DYRK4, DZIP3, E4F1, ECE1, ECHDC1,
ECHDC3, ECT2, EDA, EDC3, EDRF1, EDRF1-DT, EED, EEF1AKMT2, EEF1AKMT3, EEF1D, EEF1G, EEF2, EEPD1, EFCAB13, EFCAB5, EFEMP2, EFHB, EFHD2, EFNA1, EFNA4, EFNA4-EFNA3, EFTUD2, EGLN2, EGR2, EGR3,
EHD1, EHHADH, EHMT1, EI24, EID3, EIF1, EIF1B, EIF2AK3, EIF2AK3-DT, EIF2AK4, EIF2B4, EIF2B5, EIF2D, EIF2S1, EIF2S2, EIF3B, EIF3D, EIF3F, EIF4A1, EIF4A2, EIF4B, EIF4E, EIF4E3, EIF4ENIF1, EIF4G2,
EIF5, EIF5A, EIF5A2, ELAPOR2, ELL, ELMO1, ELMOD2, ELOB, ELOC, ELOF1, EMBP1, EMC1, EMC10, EMC4, EMC7, EMC8, EMD, EME1, EMG1, EMG1-1, EML2, EML6, EMSY, ENKUR, ENO3,
ENPP3, ENPP4, ENSG00000105793, ENSG00000115239, ENSG00000119812, ENSG00000120709, ENSG00000124224, ENSG00000133961, ENSG00000140650, ENSG00000141858, ENSG00000144455, ENSG00000144785, ENSG00000156273, ENSG00000158747, ENSG00000159216, ENSG00000159239, ENSG00000162840, ENSG00000163156, ENSG00000166272, ENSG00000167774, ENSG00000167807, ENSG00000169093, ENSG00000176700, ENSG00000177337, ENSG00000177738,
ENSG00000178636, ENSG00000181222, ENSG00000186184, ENSG00000186301, ENSG00000186854, ENSG00000196096, ENSG00000196295, ENSG00000196605, ENSG00000197912, ENSG00000197943, ENSG00000198923, ENSG00000202360, ENSG00000203441, ENSG00000203497, ENSG00000203709, ENSG00000203804, ENSG00000205534, ENSG00000205622, ENSG00000212127, ENSG00000213160, ENSG00000213204, ENSG00000213568, ENSG00000214145, ENSG00000214347, ENSG00000214900,
ENSG00000214999, ENSG00000215067, ENSG00000215156, ENSG00000215158, ENSG00000215483, ENSG00000215790, ENSG00000216721, ENSG00000217801, ENSG00000218018, ENSG00000218772, ENSG00000218793, ENSG00000220412, ENSG00000223353, ENSG00000223473, ENSG00000223478, ENSG00000223734, ENSG00000223791, ENSG00000223935, ENSG00000224032, ENSG00000224157, ENSG00000224358, ENSG00000224505, ENSG00000224614, ENSG00000224616, ENSG00000224786,
ENSG00000225234, ENSG00000225813, ENSG00000225978, ENSG00000226419, ENSG00000226427, ENSG00000226745, ENSG00000227036, ENSG00000227508, ENSG00000227540, ENSG00000227543, ENSG00000227775, ENSG00000228044, ENSG00000228242, ENSG00000228265, ENSG00000228293, ENSG00000228327, ENSG00000228543, ENSG00000228624, ENSG00000228700, ENSG00000228791, ENSG00000228801, ENSG00000228839, ENSG00000228928, ENSG00000228956, ENSG00000229182,
ENSG00000229291, ENSG00000229388, ENSG00000229666, ENSG00000230021, ENSG00000230091, ENSG00000230337, ENSG00000230555, ENSG00000230630, ENSG00000230647, ENSG00000230695, ENSG00000230994, ENSG00000231027, ENSG00000231154, ENSG00000231222, ENSG00000231294, ENSG00000231304, ENSG00000231467, ENSG00000231770, ENSG00000231793, ENSG00000231856, ENSG00000232065, ENSG00000232090, ENSG00000232259, ENSG00000232718, ENSG00000232912,
ENSG00000233038, ENSG00000233040, ENSG00000233396, ENSG00000233730, ENSG00000233825, ENSG00000234174, ENSG00000234323, ENSG00000234644, ENSG00000234663, ENSG00000235084, ENSG00000235333, ENSG00000235785, ENSG00000235944, ENSG00000236021, ENSG00000237054, ENSG00000237118, ENSG00000237138, ENSG00000237298, ENSG00000237301, ENSG00000237398, ENSG00000237753, ENSG00000237797, ENSG00000237945, ENSG00000239281, ENSG00000239293,
ENSG00000239911, ENSG00000239969, ENSG00000240050, ENSG00000240535, ENSG00000240790, ENSG00000241134, ENSG00000242366, ENSG00000242791, ENSG00000242797, ENSG00000243024, ENSG00000243027, ENSG00000243494, ENSG00000243766, ENSG00000244479, ENSG00000244573, ENSG00000244879, ENSG00000245059, ENSG00000245261, ENSG00000245322, ENSG00000245526, ENSG00000245552, ENSG00000245750, ENSG00000245904, ENSG00000246250, ENSG00000246560,
ENSG00000247199, ENSG00000247735, ENSG00000248092, ENSG00000248138, ENSG00000248861, ENSG00000248884, ENSG00000248925, ENSG00000249028, ENSG00000249209, ENSG00000249284, ENSG00000249372, ENSG00000249494, ENSG00000249572, ENSG00000249599, ENSG00000249738, ENSG00000249744, ENSG00000249881, ENSG00000250061, ENSG00000250243, ENSG00000250362, ENSG00000250519, ENSG00000250666, ENSG00000250906, ENSG00000250913, ENSG00000250938,
ENSG00000251279, ENSG00000251317, ENSG00000251435, ENSG00000251445, ENSG00000251537, ENSG00000251648, ENSG00000252211, ENSG00000253320, ENSG00000253434, ENSG00000253582, ENSG00000253603, ENSG00000253653, ENSG00000253865, ENSG00000254054, ENSG00000254314, ENSG00000254427, ENSG00000254678, ENSG00000254692, ENSG00000254696, ENSG00000254699, ENSG00000254779, ENSG00000254979, ENSG00000255073, ENSG00000255432, ENSG00000255439,
ENSG00000255443, ENSG00000255507, ENSG00000255508, ENSG00000255517, ENSG00000255663, ENSG00000255790, ENSG00000255992, ENSG00000256028, ENSG00000256206, ENSG00000256594, ENSG00000256646, ENSG00000256861, ENSG00000257135, ENSG00000257221, ENSG00000257303, ENSG00000257379, ENSG00000257477, ENSG00000257545, ENSG00000257839, ENSG00000258017, ENSG00000258101, ENSG00000258224, ENSG00000258311, ENSG00000258384, ENSG00000258404,
ENSG00000258539, ENSG00000258557, ENSG00000258568, ENSG00000258623, ENSG00000258704, ENSG00000258728, ENSG00000258982, ENSG00000258989, ENSG00000259003, ENSG00000259080, ENSG00000259088, ENSG00000259164, ENSG00000259354, ENSG00000259467, ENSG00000259475, ENSG00000259522, ENSG00000259577, ENSG00000259595, ENSG00000259632, ENSG00000259678, ENSG00000259943, ENSG00000259953, ENSG00000260007, ENSG00000260018, ENSG00000260173,
ENSG00000260233, ENSG00000260274, ENSG00000260338, ENSG00000260342, ENSG00000260352, ENSG00000260405, ENSG00000260455, ENSG00000260459, ENSG00000260519, ENSG00000260565, ENSG00000260729, ENSG00000260778, ENSG00000261071, ENSG00000261094, ENSG00000261190, ENSG00000261242, ENSG00000261423, ENSG00000261832, ENSG00000261882, ENSG00000261884, ENSG00000261886, ENSG00000262302, ENSG00000262304, ENSG00000262352, ENSG00000262408,
ENSG00000262633, ENSG00000263020, ENSG00000263293, ENSG00000263307, ENSG00000263453, ENSG00000263709, ENSG00000263809, ENSG00000263963, ENSG00000264187, ENSG00000264545, ENSG00000264772, ENSG00000264920, ENSG00000265316, ENSG00000265428, ENSG00000265888, ENSG00000267002, ENSG00000267146, ENSG00000267179, ENSG00000267268, ENSG00000267299, ENSG00000267314, ENSG00000267321, ENSG00000267334, ENSG00000267360, ENSG00000267385,
ENSG00000267422, ENSG00000267452, ENSG00000267532, ENSG00000267653, ENSG00000267740, ENSG00000267764, ENSG00000267990, ENSG00000268061, ENSG00000268173, ENSG00000268230, ENSG00000268400, ENSG00000268711, ENSG00000268804, ENSG00000269038, ENSG00000269054, ENSG00000269107, ENSG00000269145, ENSG00000269181, ENSG00000269307, ENSG00000269476, ENSG00000269533, ENSG00000269921, ENSG00000270024, ENSG00000270177, ENSG00000270192,
ENSG00000270269, ENSG00000270316, ENSG00000270394, ENSG00000270562, ENSG00000270604, ENSG00000270761, ENSG00000271361, ENSG00000271680, ENSG00000271855, ENSG00000271918, ENSG00000271991, ENSG00000272081, ENSG00000272104, ENSG00000272282, ENSG00000272384, ENSG00000272410, ENSG00000272459, ENSG00000272476, ENSG00000272524, ENSG00000272556, ENSG00000272617, ENSG00000272662, ENSG00000272677, ENSG00000272721, ENSG00000272772,
ENSG00000272822, ENSG00000272869, ENSG00000272896, ENSG00000272921, ENSG00000272931, ENSG00000273015, ENSG00000273155, ENSG00000273184, ENSG00000273217, ENSG00000273269, ENSG00000273345, ENSG00000273432, ENSG00000273674, ENSG00000273942, ENSG00000274235, ENSG00000274259, ENSG00000274430, ENSG00000274874, ENSG00000274878, ENSG00000274915, ENSG00000275103, ENSG00000275198, ENSG00000275294, ENSG00000275372, ENSG00000275693,
ENSG00000275784, ENSG00000275945, ENSG00000276087, ENSG00000276362, ENSG00000276609, ENSG00000276784, ENSG00000277081, ENSG00000277108, ENSG00000277142, ENSG00000277496, ENSG00000277553, ENSG00000277599, ENSG00000278050, ENSG00000278144, ENSG00000278513, ENSG00000278678, ENSG00000278962, ENSG00000278977, ENSG00000278999, ENSG00000279018, ENSG00000279048, ENSG00000279086, ENSG00000279114, ENSG00000279140, ENSG00000279229,
ENSG00000279233, ENSG00000279257, ENSG00000279259, ENSG00000279281, ENSG00000279306, ENSG00000279320, ENSG00000279326, ENSG00000279397, ENSG00000279427, ENSG00000279539, ENSG00000279584, ENSG00000279658, ENSG00000279673, ENSG00000279742, ENSG00000279781, ENSG00000279798, ENSG00000279809, ENSG00000279845, ENSG00000279865, ENSG00000279901, ENSG00000280129, ENSG00000280161, ENSG00000280187, ENSG00000280227, ENSG00000280247,
ENSG00000280426, ENSG00000280440, ENSG00000280530, ENSG00000280607, ENSG00000280671, ENSG00000281311, ENSG00000282199, ENSG00000282682, ENSG00000282988, ENSG00000283189, ENSG00000283201, ENSG00000283294, ENSG00000283299, ENSG00000283515, ENSG00000283549, ENTPD3-AS1, ENTPD6, ENY2, EP300, EPAS1, EPB41, EPB41L3, EPC1, EPC1-AS1, EPCAM,
EPDR1, EPHA3, EPM2A-DT, EPM2AIP1, EPOR, EPRS1, EPS15-AS1, EPS8L1, EPSTI1, ERAL1, ERAP1, ERBB4, ERBIN, ERCC6L2, ERCC6L2-AS1, ERG28, ERGIC2, ERH, ERI2, ERICH1, ERICH6, ERICH6-AS1, ERLIN1, ERP29, ESF1,
ESR1, ESS2, ESYT1, ESYT2, ETF1, ETFA, ETFBKMT, ETFDH, ETNK1, ETNK1-DT, ETV3, ETV6, EVA1C, EVI2A, EVI5L, EVL, EVX1, EWSR1, EXD1, EXOC4, EXOC5, EXOC8, EXOSC1, EXOSC2, EXOSC3,
EXOSC4, EXOSC6, EXOSC9, EYA3, EZH1, EZH2, F12, F5, FAAH2, FADS1, FADS2, FAF1, FAF2, FAM107B, FAM117A, FAM131B-AS2, FAM133B, FAM135A, FAM151B, FAM151B-DT, FAM156A, FAM161A, FAM184A, FAM187A, FAM193B,
FAM199X, FAM216A, FAM219B, FAM21EP, FAM222A, FAM227A, FAM227B, FAM228B, FAM234A, FAM241B, FAM47E, FAM76A, FAM76B, FAM81A, FANCA, FANCG, FANCI, FARS2, FARSA, FAS, FASTKD1, FASTKD2, FASTKD4, FAUP4, FAXDC2,
FBF1, FBRS, FBXL13, FBXL14, FBXL15, FBXL19, FBXL19-AS1, FBXL5, FBXL6, FBXL9P, FBXO22, FBXO24, FBXO3, FBXO33, FBXO34, FBXO34-AS1, FBXO36, FBXO38, FBXO43, FBXO46, FBXO47, FBXO5, FBXO8, FBXO9, FBXW7,
FBXW8, FCAR, FCF1, FCGR2A, FCHO1, FCHO2, FCHSD2, FCMR, FCRLB, FDFT1, FDPS, FDX1, FDX2, FDXR, FEM1A, FEN1, FFAR3, FGD6, FGFR1OP2, FGFR2, FGL2, FHL1P1, FIG4, FIRRM, FIS1,
FKBP11, FKBP15, FKBP1A, FKBP2, FLAD1, FLCN, FLI1, FLJ30679, FLNB, FLOT1, FLT1P1, FLT3LG, FMC1, FMC1-LUC7L2, FMN1, FMO4, FMO5, FMR1-AS1, FNDC3A, FNIP1, FNTB, FOS, FOSL1, FOSL2, FOXM1,
FOXN2, FOXP1, FOXP2, FOXRED1, FRAT1, FRG1, FRG1-DT, FRG1HP, FRMD4A, FRYL, FSAF1, FSIP1, FSTL1, FTO, FTSJ1, FTSJ3, FUBP1, FUS, FUT6, FUZ, FXYD5, FXYD7, FYN, FZD3, G3BP2,
GAA, GABARAP, GABARAPL1, GABBR1, GABPB2, GABRG3, GAD1, GADD45B, GALK2, GALNS, GALNT14, GALT, GANC, GAREM1, GARIN5A, GARNL3, GART, GAS5, GAS7, GATAD2A, GATB, GBA1, GBA1LP, GBF1, GCA,
GCDH, GCFC2, GCHFR, GCN1, GCNT3, GDA, GDF15, GDF9, GDI2, GEMIN2, GEMIN6, GEMIN7, GET4, GFM1, GFM2, GGA1, GGA3, GGCT, GGCTP1, GGCX, GGPS1, GID8, GIGYF2, GIHCG, GIMAP1,
GIMAP1-GIMAP5, GIMAP4, GIMAP5, GIN1, GINS4, GIPC2, GK, GLA, GLCCI1, GLCE, GLG1, GLMN, GLRX, GLRX5, GLS, GLTC1, GLUD1P2, GLUD1P3, GLYATL1-AS1, GLYCTK, GLYR1, GM2A, GMDS-DT, GMFB, GMFG,
GMPPA, GMPR2, GNA12, GNA13, GNA15-DT, GNAI3, GNAS, GNB2, GNG2, GNL1, GNL3L, GNS, GOLGA7, GOLGB1, GOLIM4, GOLM2, GON7, GORAB-AS1, GORASP2, GOSR1, GOSR2, GOT1L1, GPAM, GPANK1, GPATCH3,
GPBP1, GPBP1L1, GPN3, GPR132, GPR137, GPR137C, GPR141, GPR150, GPR171, GPR19, GPRASP3, GPRC5A, GPRC5C, GPX5, GPX6, GRAMD1A, GRAMD2B, GRAMD4, GRAP2, GRB10, GRB2, GRHPR, GRK2, GRK4, GRK6,
GRSF1, GRWD1, GSK3A, GSN, GSTCD, GSTO2, GTF2B, GTF2E1, GTF2F1, GTF2H1, GTF2H5, GTF3C3, GTF3C6, GTPBP1, GTPBP3, GTPBP4, GTPBP8, GTSE1, GTSE1-DT, GUSBP1, GUSBP5, GVINP2, GZF1, GZMA, H1-5,
H2AC10P, H2AC13, H2AC17, H2AC20, H2AC21, H2AC25, H2AC6, H2AC7, H2AZ1, H2AZ2, H2AZ2-DT, H2BC10, H2BC12, H2BC17, H2BC21, H2BC26, H2BC4, H2BC5, H2BC6, H2BC7, H3-3B, H3C1, H3C10, H3C12, H3C4,
H4C13, H4C16, H4C2, H4C3, H4C5, H4C8, HACL1, HAPSTR1, HAT1, HAUS8, HAX1, HBP1, HBS1L, HCFC1, HCG18, HCG20, HDAC1, HDAC2, HDAC6, HDAC7, HDGFL2, HEATR1, HECA, HECTD1, HECTD2,
HECW2, HECW2-AS1, HELB, HELLS, HELQ, HEMK2, HEPH, HERC1, HERC3, HERC5, HES1, HEXA, HEXA-AS1, HEXIM1, HEXIM2, HEY2, HIBADH, HIF1AN, HIGD2A, HIKESHI, HILPDA, HILPDA-AS1, HINFP, HINT2, HIPK1,
HIRA, HIRIP3, HIST1H3B, HIVEP1, HJURP, HK3, HLA-A, HLA-DMA, HLA-E, HLCS-AS1, HMBOX1, HMG20A, HMGB1, HMGB3P4, HMGCR, HMGCS1, HMGN1, HMGN1P10, HMGXB3, HMOX2, HNMT, HNRNPA1, HNRNPA2B1, HNRNPA3P12, HNRNPC,
HNRNPD, HNRNPDL, HNRNPF, HNRNPH2, HNRNPH3, HNRNPK, HNRNPM, HNRNPU, HNRNPUL1, HOMER2, HOOK2, HOXA10, HOXA10-AS, HOXA10-HOXA9, HOXA13, HOXA4, HOXA6, HOXA7, HOXA9, HOXB3, HPS3, HPS5, HS3ST3B1, HSBP1, HSCB,
HSD11B1L, HSD17B14, HSF2, HSP90AA1, HSP90AB1, HSPA1B, HSPA4, HSPA4L, HSPA5, HSPA5-DT, HSPA9, HSPB6, HSPBAP1, HSPD1, HSPE1, HSPE1-MOB4, HTATIP2, HTATSF1, HUWE1, HVCN1, HYAL2, HYAL3, HYCC2, IARS1, ICAM1,
ICAM2, ICAM5, ICE1, ICE2, ICOS, ID1, ID2, ID3, ID4, IDH1, IDH1-AS1, IDH3B, IDH3G, IFI16, IFI6, IFIH1, IFIT5, IFNG-AS1, IFNGR2, IFRD1, IFRD2, IFT122, IFT172, IFT46, IFT52,
IFT80, IGF1R, IGF2BP3, IGFBP5, IGFBP6, IGFL2, IGFLR1, IGHV1-18, IGHVIII-13-1, IGLV1-36, IK, IKBKE, IKZF4, IKZF5, IL16, IL17RC, IL17RE, IL1B, IL1RN, IL23A, IL2RG, IL38, IL4I1, IL5, IL6ST,
IL6ST-DT, IL7R, ILF2, ILF3, ILF3-DT, ILRUN, IMMP2L, IMP3, IMPDH1, IMPDH2, ING4, INKA2, INO80, INO80B, INO80D, INO80E, INPP4B, INPP5D, INPPL1, INTS10, INTS12, INTS13, INTS14, INTS5, INTS6,
INTS6-AS1, INTS6L, INTS6L-AS1, INTS9, IP6K1, IP6K2, IPCEF1, IPO11, IPO4, IQCC, IQGAP2, IRAG2, IRAK3, IREB2, IRF1, IRF2, IRF2BP2, IRF3, IRF9, IRGQ, ISG20, IST1, ITGA5, ITGA7, ITGA9-AS1,
ITGAL, ITGB1BP1, ITGB2, ITGB2-AS1, ITGB7, ITGB8, ITPKB, ITPKB-IT1, ITPRIP, IVNS1ABP, JADE1, JAK3, JAZF1, JMJD1C, JMJD6, JPX, JSRP1, KANSL1, KANSL1L, KANSL2, KAT5, KAT7, KATNBL1, KBTBD4, KBTBD6-DT,
KBTBD8, KCMF1, KCNA2, KCNE1, KCNIP2-AS1, KCNIP4, KCNJ10, KCNJ5, KCNQ2, KCNT2, KCTD13, KCTD15, KCTD17, KCTD5, KDM1A, KDM1B, KDM2A, KDM3A, KDM4A, KDM4C, KDM4D, KDM6B, KDM8, KDSR-DT, KHSRP,
KIAA0040, KIAA0319, KIAA0319L, KIAA0513, KIAA0586, KIAA0753, KIAA1191, KIAA1671, KICS2, KIF15, KIF18B, KIF20A, KIF22, KIF27, KIF3B, KIF9, KIN, KLC1, KLC2, KLF5, KLF6, KLHDC1, KLHDC10, KLHDC2, KLHDC4
